Transcription factor: LIN28A (lin-28 RNA binding posttranscriptional regulator A)
Species: Homo sapiens
Database: ChEA3 tissue library, lung
Content: genes co-expressed with the factor in samples of this tissue

Co-expressed genes (300):
NANOG, SULT1D1P, ZNF793, CA5A, CTC-281F24.3, NIBAN3, CHST6, ZBTB8B, CFAP92, ZNF850, ABRAXAS1, RP5-1000K24.2, RP11-307A17.2, KIR3DX1, CHST12, FAM221A, XKR4, C2orf92, RP11-111M22.2, ANKLE1, ATP1A4, ZNF556, TRIM73, FAM153B, ZNF665,
CATSPERG, RPS6KA5, GYG2P1, A1BG, C2orf81, PKD1L2, HYKK, SERPINA10, ZNF99, CCDC30, ZNF713, ZNF519, RP11-74M13.4, MCF2L2, RGMA, MYT1L, LRRC57, PDE6A, MGAT4C, KCNB1, ZKSCAN3, CYB5R5, ZNF670-ZNF695, CCDC122, HINFP,
TYRO3, PPP5D1P, SHH, RP11-468N14.6, MYO15A, ZNF506, SLC9A4, ZFP42, C15orf40, CYP1A2, XKR9, PLEKHD1, DRC8, CACNG8, FOXL2NB, TPH2, KIF6, CHRNA7, ZNF674, SLC35E3, METTL21A, KLHL33, PCDHA4, ZNF169, CDH8,
ZNF844, EYS, GPALPP1, DELEC1, ZNF527, ZNF788P, ZNF273, RAD51D, GRIN2B, OR7E94P, OPRD1, LRRTM4, TCF23, C4orf36, LDHAL6CP, HELB, SLCO1A2, CRYBB2P1, ACBD7, MROH7, ABHD12B, FRRS1L, GOLGA8R, TSLIG3C, GSG1,
ZNF383, CEP43, RP11-308D16.2, NPFFR1, AL023806.1, HTN3, SLC2A5, GADL1, HAMP, SPATA6L, RP11-402K9.1, GALR1, INO80C, RP1L1, ACOT11, TTC7B, VWA5B1, ZDHHC15, RP11-192H23.4, ACSM2A, OPRM1, SFXN2, AL136097.1, TRPM3, HERC2P8,
RP11-10O17.1, HERC2P5, L2HGDH, RP1-76C18.1, MYLK3, HTN1, MTRFR, AC008072.1, KIAA2012, SHC4, RDH16, ZNF445, SLC26A8, NXNL2, WTIP, STRC, DMAC2L, ZC3H11D, GLIPR1L2, TBC1D32, TCAF2, NOS1, GABRG3, AC008132.13, EIF4E,
POTEC, ACSL6, ASB3, UNC13C, OR4A14P, EFCAB3, ZNF716, ZNF568, ZNF891, ZNF225, CYB5R4, RP11-153M7.3, TECRL, FAM227A, TMEM212, ZNF493, FAM47E, IGFL4, UNC80, ZSCAN22, LINC02898, DPY19L2P2, DRAXIN, BBS5, CSMD3,
CYSLTR1, MYOM3, SLC22A25, ALG11, ASPA, RP11-646I6.3, CFAP97D1, ZNF766, GNRHR2, AC004813.1, FAM135B, CFAP69, MED9, DUX4L26, RP11-526A4.1, DHODH, PGM5P2, ZNF667, REXO1L1P, IGHVII-30-43, UTS2B, GEMIN6, GUSBP3, KCNK6, TMEM182,
C4BPB, CYP4F8, SLC38A9, AP002962.1, CRX, EPPIN, CT476828.21, CT476828.5, CCDC169, OR7D2, GFOD2, REDIC1, C12orf60, ORAI2, COX18, ZNF562, MTO1, CCDC125, ANKRD20A3P, OPHN1, HTRA4, DISP2, SNX29P2, CYP27C1, ATP6V0A2,
SLC52A1, HLA-L, CCDC90B, PRDM7, ATP10B, OR11A1, AC008565.1, CT476828.20, STK33, WDPCP, ZNF471, RP11-536C10.3, ANKRD20A8P, ORC6, SPP2, RPL3L, SULT1B1, FOXD4L5, DUX4L19, TCTN1, DYNAP, CES3, IYD, FAM228B, LRRC2,
COL28A1, ORC4, PATE4, LRTM3, SEPTIN14, MAB21L3, NEGR1, CHP2, RIMS2, ADAMTSL3, PCDHA9, SLC22A8, SLC51A, SV2C, ZSCAN30, RILPL1, INTU, RILPL2, FTO, ZNF37BP, CCDC158, ADAMTS16, ZNF124, KPNA5, TEX9,
IGDCC3, NOS2P3, SYT5, ZBTB8A, ACSM2B, ZNF8, PAAF1, TBC1D29P, UGT8, RP11-47I22.4, SPTLC3, SLC14A2, DMC1, SPINK9, RASEF, KCNA7, CYP3A5, GTF2IP13, ZNF208, PARP15, RP11-9J18.1, FSIP2, CLN5, ERVW-1, SRD5A1
